Organism: Xenopus laevis
Source: Gene Ontology annotations
Aspect: biological process
Evidence codes: IEA electronic annotation

Genes annotated directly (2):
- ikbke.L (inhibitor of nuclear factor kappa B kinase subunit epsilon L homeolog): acts upstream of or within, IEA
- tbk1.L (TANK binding kinase 1 L homeolog): acts upstream of or within, IEA

Further genes annotated to more specific terms (3):
- csnk2a1.S (casein kinase 2, alpha 1 polypeptide S homeolog)
- wdr45.S (WD repeat domain 45 S homeolog)
- wipi1.S (WD repeat domain, phosphoinositide interacting 1 S homeolog)

GO term: positive regulation of macroautophagy
Any process, such as recognition of nutrient depletion, that activates or increases the rate of macroautophagy to bring cytosolic macromolecules to the vacuole/lysosome for degradation.
Identifier: GO:0016239
Synonyms: positive regulation of starvation-induced autophagy; up regulation of macroautophagy; up-regulation of macroautophagy; upregulation of macroautophagy
Parent terms: is a positive regulation of autophagy; is a regulation of macroautophagy
Regulates: positively regulates macroautophagy
Child terms with annotated genes: positive regulation of aggrephagy (1); positive regulation of autophagosome assembly (2)
